# Neuroblastic tumors

Organism: Homo sapiens
Source: DisGeNET, all sources
Class: Neoplastic Process

Score 0.1 to 0.3 (1):
- MYCN (MYCN proto-oncogene, bHLH transcription factor)

Score below 0.1, mostly text-mined (72):
- CASR (calcium sensing receptor)
- PHOX2B (paired like homeobox 2B)
- ALK (ALK receptor tyrosine kinase)
- GAL (galanin and GMAP prepropeptide)
- CCND1 (cyclin D1)
- ITGAV (integrin subunit alpha V)
- PTHLH (parathyroid hormone like hormone)
- RET (ret proto-oncogene)
- RASSF5 (Ras association domain family member 5)
- CCM2 (CCM2 scaffold protein)
- ASPH (aspartate beta-hydroxylase)
- CXCR5 (C-X-C motif chemokine receptor 5)
- BRAF (B-Raf proto-oncogene, serine/threonine kinase)
- CD44 (CD44 molecule (IN blood group))
- CDKN1C (cyclin dependent kinase inhibitor 1C)
- CENPF (centromere protein F)
- CUX1 (cut like homeobox 1)
- DAPK3 (death associated protein kinase 3)
- DCX (doublecortin)
- EGFR (epidermal growth factor receptor)
- EWSR1 (EWS RNA binding protein 1)
- FGFR2 (fibroblast growth factor receptor 2)
- HCLS1 (hematopoietic cell-specific Lyn substrate 1)
- HSPA5 (heat shock protein family A (Hsp70) member 5)
- HTC2 (hypertrichosis 2 (generalized, congenital))
- IL2RB (interleukin 2 receptor subunit beta)
- INSM1 (INSM transcriptional repressor 1)
- ITGA5 (integrin subunit alpha 5)
- ITGB1 (integrin subunit beta 1)
- KIT (KIT proto-oncogene, receptor tyrosine kinase)
- LGALS3 (galectin 3)
- MAX (MYC associated transcriptional regulator X)
- KITLG (KIT ligand)
- MSI1 (musashi RNA binding protein 1)
- NCAM1 (neural cell adhesion molecule 1)
- NPY (neuropeptide Y)
- NTRK1 (neurotrophic receptor tyrosine kinase 1)
- NR4A2 (nuclear receptor subfamily 4 group A member 2)
- PCNA (proliferating cell nuclear antigen)
- PTPN11 (protein tyrosine phosphatase non-receptor type 11)
- RPS27A (ribosomal protein S27a)
- SPP1 (secreted phosphoprotein 1)
- TCF3 (transcription factor 3)
- TGFBR3 (transforming growth factor beta receptor 3)
- TNFRSF1B (TNF receptor superfamily member 1B)
- TP53 (tumor protein p53)
- TP73 (tumor protein p73)
- UBC (ubiquitin C)
- UBE2N (ubiquitin conjugating enzyme E2 N)
- UCHL1 (ubiquitin C-terminal hydrolase L1)
- VTN (vitronectin)
- MAP3K12 (mitogen-activated protein kinase kinase kinase 12)
- CXCR4 (C-X-C motif chemokine receptor 4)
- KHSRP (KH-type splicing regulatory protein)
- PEA15 (proliferation and apoptosis adaptor protein 15)
- DLK1 (delta like non-canonical Notch ligand 1)
- TUBB3 (tubulin beta 3 class III)
- CXCL13 (C-X-C motif chemokine ligand 13)
- PDPN (podoplanin)
- STMN2 (stathmin 2)
- PSIP1 (PC4 and SRSF1 interacting protein 1)
- RASSF1 (Ras association domain family member 1)
- CHD5 (chromodomain helicase DNA binding protein 5)
- SIGLEC7 (sialic acid binding Ig like lectin 7)
- ZMYND10 (zinc finger MYND-type containing 10)
- ACKR3 (atypical chemokine receptor 3)
- KIDINS220 (kinase D interacting substrate 220)
- ARHGAP24 (Rho GTPase activating protein 24)
- GALP (galanin like peptide)
- SAMD1 (sterile alpha motif domain containing 1)
- AGAP3 (ArfGAP with GTPase domain, ankyrin repeat and PH domain 3)
- LOC110806263

UMLS: C1334953
